Gene set: NPAS2
Species: Homo sapiens
Database: Harmonizome dataset Pathway Commons Protein-Protein Interactions
Description: neuronal PAS domain protein 2. The protein encoded by this gene is a member of the basic helix-loop-helix (bHLH)-PAS family of transcription factors. A similar mouse protein may play a regulatory role in the acquisition of specific types of memory. It also may function as a part of a molecular clock operative in the mammalian forebrain. [provided by RefSeq, Jul 2008] (NCBI Entrez Gene Database, 4862)
Link: http://www.ncbi.nlm.nih.gov/gene/4862
Set type: interacting protein
Association: protein-protein associations from low-throughput or high-throughput protein-protein interaction data
Measurement: association by data aggregation

Genes (24):
CREBBP, KAT2B, HSP90AA1, NCOA3, HGS, RPL6, RXRA, RASSF7, ZSCAN1, RHOXF1, HNF4A, BMAL1, ARNT2, RORC, EP300, RARA, HESX1, CSNK2B, BMAL2, CRX, EFS, BHLHE40, AMPH, TRAF4
